Organism: Homo sapiens
Source: ChEA3 tissue library, hematopoietic
Content: genes co-expressed with the factor in samples of this tissue

Co-expressed genes (300):
BORCS8P1, POU3F4, MRPS36P4, OR10H2, PRDM12, ZSCAN2, MRPL48P1, SMARCE1P6, RP11-460N20.4, C21orf91, AC080125.1, RPL12P7, GBP7, LZIC, RNF6, RPL18AP7, IGHMBP2, ZNF418, TMEM253, PIGS, FYRD1, XXYAC-YM21GA2.1, STAMBP, HMGB1P22, GBP4,
RIPOR2, PLEKHG4B, RP11-666A8.11, URGCP-MRPS24, RP11-332E4.1, RPS4XP15, AANAT, HMGN2P6, GID8, PISD, JMJD1C, UBA52P3, NFYAP1, IL15, RPL3P13, ASS1P10, HMGN2P3, GRAP, RP11-651P23.2, RPL12P44, SIN3B, HMGB3P10, IDI1, AC105402.2, VPS26C,
RBMXP4, RPS3AP12, CXorf38, TNPO1, UGP2, RP11-335L23.2, MORC2, HMGN2P10, UBN1, HMGB1P38, NAPA, LGALS7B, NUP58P1, BMS1P15, RP11-545E8.1, RP11-345P4.6, AC079807.3, CALHM6, SNURF, ZNF461, RP11-903H12.5, RPSAP13, CCNG2, RP11-430C1.2, IL18BP,
LL22NC03-80A10.6, RP11-778J16.2, AL078584.1, CDC42P2, RP11-90H3.1, APTX, RRP1B, CTD-2213F21.1, CD2AP, SNRPN, DHX40P1, ADAR, MTFR1L, MTG2, KHDC4, CPLANE1, AC007906.1, RP4-758J24.4, ZSWIM7, RP1-128O3.6, MCHR2, DNAJB4, ZNF595, SLC35E2A, GPR45,
MESTP1, THUMPD1P1, GAPDHP64, USP1, NACAP2, NSUN2, RPL26P9, ANKRD37, RP11-685B14.1, STX3, RP11-19N8.2, GDNF, PTENP1, GAPDHP14, RPL12P32, DDX3Y, DNAJC8P1, SEC62, SMG1P1, MRPL48, LCMT1, RP13-88F20.1, RPL32P9, FCHSD2, CKAP2P1,
RPL5P6, XPR1, KIF20B, CTSLP2, RP11-419L20.2, COX20P1, STX8, MROH7-TTC4, ATP1B4, ADO, RDH14, RP11-162A23.5, RP11-419M24.4, RPS4Y2, AL022237.3, AC109815.2, RP11-561N12.2, SOX4, AC068657.2, TMPRSS11B, CIPC, RP11-296O14.1, AC104534.3, EEF1AKMT3, RPS6KA5,
PCGF1, AC004158.1, TPO, RP1-161C16.1, TAFA5, EEF1GP4, CCDC137, ATG12, RP11-1094M14.1, RP11-157J24.1, AL590235.1, MYO16, PBOV1, GUK1, AP003068.18, ZNF584, CTD-2290C23.2, SRSF11, DGCR5, ELP2, RP11-440D17.2, TMEM191C, DENR, RPS16P8, GLDC,
TERF1P1, CCDC38, CTB-75G16.1, SMG1P4, HNRNPLP2, ANKRD16, AF146191.1, RP11-69M1.4, RPL9P31, NIN, TLE1, PPIAP32, TLE4, KSR2, HSPE1P2, NPM2, PPA2, PMS2P3, ACY1, AC007237.2, RIMKLB, AC017081.1, AC017081.3, RP1-283E3.4, RP11-244J10.1,
RPL7P39, OMA1, GAN, TM4SF18, TCEAL7, SAP18, CTA-85E5.6, RPS7P14, SNRNP27, ARHGEF25, TP53, NT5C3A, HYAL1, DNAJC17, SAP18P2, ROCK1, HMGB1P29, CLCC1, RP11-568K15.1, AC096664.1, RP11-346C16.4, BACH1, RPL7P50, AL023875.1, ZMYM2,
TMPRSS2, EGLN3, RP1-52D1.1, RPS7P11, TUB, RP11-64K12.1, AC000089.3, RP11-288G3.4, ZFYVE28, MYH7B, CCDC142, IGSF9, RARRES2P4, ZBED5, FTLP8, NRTN, HMGB1P15, CTC-359D24.3, RPS23P10, RP11-317N8.4, CDC42P6, RPL26P3, ACTG1P17, DPM3, LCTL,
SHQ1, FLYWCH2, ECSIT, RPL18AP8, Z97634.3, GRIN2B, DIMT1, RP11-269C4.1, TVP23B, MLXIP, SEPTIN4, MED22, MTX3, RP11-7F18.1, TSPAN13, ZSWIM6, MACROD2, TRPV3, EDC4, NHLRC3, CIAO3, RPS15AP11, LDHAP1, PLOD1, TUBA8,
GRAMD2A, TAPT1, FAM3C, ZBTB18, CACNA1G, GTF2IP11, RP11-435F17.1, RNLS, RP11-953B20.2, RPS3AP41, GPR137C, CHIC2, EIF3F, RBM8B, RP11-552F3.12, NACAP5, AC090602.2, RPS7P4, LMLN, KRT18P59, TOM1L1, EFHD1, PHLDB3, NPM1P26, CTA-242H14.1

Transcription factor: ZNF107 (zinc finger protein 107)
